Organism: Mus musculus
Source: Gene Ontology annotations
Aspect: biological process
Further genes annotated only to more specific terms: 427
Evidence codes: IEA electronic annotation; IMP mutant phenotype

Genes annotated directly (2):
- Pax6 (paired box 6): acts upstream of or within, IMP (occurs in thalamus) PMID:24528677; IMP (occurs in future forebrain) PMID:9169845
- Wnt8a (WNT family member 8A): acts upstream of or within, IMP PMID:16256739

Genes annotated directly: involved in, IEA (7):
- Cer1 (cerberus 1, DAN family BMP antagonist)
- Dand5 (DAN domain family member 5, BMP antagonist)
- Dll1 (delta like canonical Notch ligand 1)
- Ihh (Indian hedgehog)
- Sfrp1 (secreted frizzled-related protein 1)
- Shh (sonic hedgehog signaling molecule)
- Smad2 (SMAD family member 2)

GO term: regionalization
The pattern specification process that results in the subdivision of an axis or axes in space to define an area or volume in which specific patterns of cell differentiation will take place or in which cells interpret a specific environment.
Identifier: GO:0003002
Parent terms: is a pattern specification process
Child terms with annotated genes: tripartite regional subdivision (18); ventral midline determination (1); anterior/posterior pattern specification (234); dorsal/ventral pattern formation (95); proximal/distal pattern formation (37); radial pattern formation (1); specification of animal organ identity (18); specification of animal organ position (3); formation of animal organ boundary (1); spinal cord patterning (21); neural tube patterning (41); midbrain-hindbrain boundary initiation (1); cerebral cortex regionalization (9); forebrain regionalization (27); telencephalon regionalization (16); segmentation (111); neural plate regionalization (5); left/right pattern formation (144); renal capsule specification (1); vertebrate eye-specific patterning (3)
